Organism: Homo sapiens
Source: Enrichr library Jensen TISSUES
Set type: genes or proteins expressed in a tissue or cell type
Resource: http://tissues.jensenlab.org/

Genes (17):
ADAMTS1, AREG, BMPR1A, CBARP, CCND2, EREG, GJA4, HAS2, NPPC, OOSP1, PAPPA, PRSS35, PTGER2, SMAD3, SMAD5, TNFAIP6, ZFPM2

Set: Granulosa_cell
